alanine transmembrane transporter activity
Homo sapiens, Harmonizome dataset GO Molecular Function Annotations 2025

Catalysis of the transfer of alanine from one side of a membrane to the other. Alanine is 2-aminopropanoic acid. (Gene Ontology, GO_0022858)

Link: http://amigo.geneontology.org/amigo/term/GO:0022858
Set type: molecular function
Association: gene-molecular function associations from curated gene annotations
Measurement: association by literature curation

Genes (15):
SLC36A4, SLC36A2, SLC38A3, SLC38A5, SLC6A6, SLC38A2, SLC36A3, SLC6A14, SLC38A1, SLC7A8, SLC38A4, SLC1A4, SLC36A1, SLC3A2, SFXN1
